Organism: Drosophila melanogaster
Source: FlyEnrichr library GO Biological Process 2018
Set type: genes annotated to a Gene Ontology biological process

Genes (82):
- abd-A (abdominal A)
- Abd-B (Abdominal B)
- Ald1 (Aldolase 1)
- Alk (Anaplastic lymphoma kinase)
- amx (almondex)
- bap (bagpipe)
- bib (big brain)
- blow (blown fuse)
- bt (bent)
- CG12896 (uncharacterized protein)
- CG16719 (uncharacterized protein)
- CG17470 (uncharacterized protein)
- CG34417 (uncharacterized protein)
- CG3987 (uncharacterized protein)
- CG43324 (uncharacterized protein)
- CG43897 (uncharacterized protein)
- CG44245 (uncharacterized protein)
- CG4945 (uncharacterized protein)
- CG9445 (uncharacterized protein)
- Cip4 (Cdc42-interacting protein 4)
- csw (corkscrew)
- cta (concertina)
- Dgat2 (Diacylglycerol O-acyltransferase 2)
- dl (dorsal)
- Delta (delta)
- dpp (decapentaplegic)
- E(spl)m8-HLH (Enhancer of split m8, helix-loop-helix)
- eya (eyes absent)
- flw (flapwing)
- fog (folded gastrulation)
- foi (fear-of-intimacy)
- ftz (fushi tarazu)
- Galphaf (G protein alpha subunit f)
- Gbeta13F (G protein beta subunit 13F)
- Ggamma1 (G protein gamma subunit 1)
- hh (hedgehog)
- hll (heimdall)
- how (held out wings)
- htl (heartless)
- LanA (Laminin A)
- Mef2 (Myocyte enhancer factor 2)
- meso18E (meso18E)
- miple1 (midkine and pleiotrophin 1)
- miple2 (midkine and pleiotrophin 2)
- Mlc1 (Myosin alkali light chain 1)
- Msp300 (Muscle-specific protein 300 kDa)
- mthl1 (methuselah-like 1)
- Myo31DF (Myosin 31DF)
- Myo61F (Myosin 61F)
- N (Notch)
- neur (neuralized)
- NimB2 (Nimrod B2)
- Npc2g (Niemann-Pick type C-2g)
- pcs (parcas)
- Pde8 (Phosphodiesterase 8)
- pim (pimples)
- Prm (Paramyosin)
- pyr (pyramus)
- RhoL (Rho-like)
- S-Lap5 (Sperm-Leucylaminopeptidase 5)
- Scgdelta (Sarcoglycan delta)
- scw (screw)
- shg (shotgun)
- Six4 (Six4)
- sli (slit)
- sls (sallimus)
- smog (smog)
- sna (snail)
- SPARC (Secreted protein, acidic, cysteine-rich)
- stg (string)
- stumps (stumps)
- Swip-1 (Swiprosin-1)
- thr (three rows)
- ths (thisbe)
- tin (tinman)
- twi (twist)
- tx (taxi)
- up (upheld)
- wb (wing blister)
- wg (wingless)
- Zasp66 (Z band alternatively spliced PDZ-motif protein 66)
- zfh1 (Zn finger homeodomain 1)

Gene list: mesoderm development (GO:0007498)
